Gene set: CHiP DMAP1-20946988
Species: Mus musculus
Database: Enrichr library ESCAPE
Study: PMID:20946988
Set type: gene sets from embryonic stem cell studies: binding targets, perturbation responses, interactions and screen hits
Resource: http://www.maayanlab.net/ESCAPE/

Genes (1789):
Cpsf2, Polg2, Cfi, Tsen34, Qtrt2, Tbp, Inpp5k, Prox2, Mcoln2, 2810408A11Rik, Eef2, Eed, Snx10, Zfa-ps, Cox6b1, Ccdc125, S100a13, Bmpr2, Fen1, Rasl2-9, Rpf1, Tbc1d17, Ercc6l2, Fastkd5, Rabl6,
Hbs1l, Matr3, Nedd8, Akt1s1, Rpl32, Ift80, Tmem109, Orc2, Phpt1, Ccdc47, Ints12, 6820408C15Rik, Iws1, Aggf1, 2210016L21Rik, Spsb4, Mgme1, Rbks, Rbm45, Agpat5, Abca4, Sall4, Cog8, Scrn3, Trabd,
Dnajc8, G3bp1, Cyb561a3, Sec11a, Il23a, Rpl13a, Dus1l, Kbtbd3, Cisd1, Mynn, Limk2, Slc39a4, Sigmar1, Poli, Rcc1l, Mrpl36, Ppm1l, Mrpl18, Arid5a, Noct, Kctd13, Kdm3a, Mrpl38, BC021891, Timm29,
Ubn1, Ttll6, Polr1b, Lias, Nktr, Hmmr, Samd10, Clcn2, Trim65, Atg9a, Kif18b, Rpl37, Lrp4, Mcm6, Aars1, LOC554292, Puf60, Spry2, Igsf8, Tmem184c, Fignl1, Nkiras1, Ddx39b, Atad2, Acin1,
Nolc1, Steap3, Apom, Slc33a1, Mlec, Tcf3, Mims1, Ndufa1, B4galt3, Ctdsp1, Agap3, Otx2, Rangap1, Tpd52l2, Gorasp1, Hspa5, Sgf29, Sertad2, Haus6, Ap4m1, Birc2, Ecrg4, Pax4, Atp5mc1, Tacc3,
TCTE3, Akap19, U2surp, Nudcd2, Armc8, Arhgef39, D11BWG0517E, Vars2, Ncaph, Tmem42, Racgap1, Stoml2, Kcnk5, Rex1bd, Atic, Ipo11, Dhodh, Nudt5, Birc6, Naca, Hsp90aa1, Smpd2, Minpp1, Ahi1, Slc25a32,
Vim, Bola2, Amh, TAZ, Pus1, Tmem169, Asb13, Ndufa7, Tubgcp4, Rack1, Fn1, Med22, Tm9sf4, Anapc10, Fbxw10, Lrrc46, Plac8, Ybx1, Man2c1, Fem1a, Use1, Faap24, Sp1, Pld4, Selenoh,
Wdr46, Ddx18, Shcbp1l, St7l, Srp54a, D1Pas1, Ifitm3, Sap30bp, Crat, Hsd17b1, Tefm, Smg7, Nol11, Ntpcr, Pfn1, Csnk1g2, Surf6, Rcan1, Tmub1, Brsk1, Parg, Eif6, Recql, Atg16l1, Wdr36,
Polh, AI662250, Mettl17, Mrpl30, Dars1, Cyp27b1, Slx1b, Mrto4, Gatb, Aurka, Sbds, Mcm4, Wdr4, Ralbp1, Tktl2, Strn, Slc33a2, Ccdc77, Ajm1, Ifrd1, Fam72a, Panx1, Dnlz, Klf16, Lmln,
Ttc39b, Iqcg, Abcc10, Vps53, Rpl34, Etf1, Sgo2a, Rbm10, Gdf9, Stil, Adissp, Pgam1, Ifi35, Slc20a1, Ctsl, Ddx39a, H2bc1, Fkbp1a, Pcdhgc5, Cars1, Igfbp2, Zfp444, Pdzd11, Stx4a, Cox5b,
Ttc21b, Endog, Camk2n1, Rrp9, Zfp354c, Lsg1, Prcp, Hnrnpk, Tom1, Lamtor1, Ttc16, Mmachc, Pmm2, Rps4x, Nfkbil1, Ndufb11, Tulp4, Mthfd1l, Srsf2, Kctd9, Psma5, Atp5if1, Armc9, Zfp113, Exoc2,
Spcs1, Mthfd1, Tnfaip3, Rad50, Ppcs, Eomes, Zdhhc16, Dctn4, Polr3b, Brix1, Mrpl15, Sostdc1, Tnpo3, Asxl1, Pecr, Imp3, Eif4b, H3c4, Smarcad1, Mims2, Dph3, Rab5c, Rps27a, Pgm2, Thrap3,
TRFP, Klre1, Dhx33, Taldo1, Med19, Rpl37a, LOC435970, Caprin1, Zfp408, Xpo5, Dcaf8, Mrpl57, Got1, Tcp1, Ankrd24, Spc24, Smim30, Znhit1, Rpl21, Ip6k1, Lamtor2, Atad3aos, Abcf3, Nubp1, Cbll1,
Rpl23, Tsacc, H3c15, Erh, Tubb4b, Pidd1, Ddb1, Smc5, Prpf38b, Actrt3, Atf4, Arfrp1, Dtl, Idua, Ppp1r15b, Wdr74, Rps13, Alkbh7, Crb3, Ndufa5, Ankrd34c, Lsm1, LOC627585, Rtn4ip1, Mettl28,
Cnbp, Qtgal, Lsm14a, Serpinh1, Nsfl1c, Xkr8, Srsf1, Nup50, Tpt1, Dbr1, Nup35, A630052C17Rik, Mgarp, Prmt7, Amd2, HSP110, Gpc3, Mafk, Ufd1, Ndor1, E4f1, Arhgap1, Gtf2ird2, Cdt1, Spint2,
BC008163, Dcaf13, Mrpl58, Atp5mc2, Tamalin, Rad1, Zfp341, Ppp1r14b, Dnajc19, Csde1, Ino80e, Map3k12, Slc9a8, Ehmt1, Slc5a5, Rtca, Naa25, Haus4, Tspan31, Mrfap1, Ttc4, Espl1, Stk16, Camk1d, Vstm4,
Arhgap11a, Stx12, Ndufs1, Nabp2, Nme2, Rab25, Rdh11, Eif2s2, Ccnd1, Ppp4c, Fubp1, Mitd1, Ddx54, Pycr2, Dpys, Rpl13, Cygb, Timm8b, Ankra2, Lactb2, Tubb5, Idh1, Recql5, Liph, Ift81,
Qdpr, Ube2d3, Nphp1, Gnpat, Otub1, Cip2a, Ing4, Tasp1, Bcas3, Rpl18, Ppox, Wdr75, Nrp, Ipo13, Gnl3l, Hirip3, Mphosph8, Myo1g, Ntaq1, Epdr1, Med7, Rpl19, Mafg, Rfx3, Pigo,
Orc3, Lrsam1, Stra6l, Ilf3, Eif4a2, Rrs1, Cct8, Phc1, Nr2c2ap, 9530068E07Rik, Fsaf1, Chchd1, Rab28, Pask, Abce1, 38975, BC066107, Ufsp1, BC022623, Tmem167, Ezh2, Nutf2, Rnf207, Ddx31, Ccdc116,
Elob, Syngr4, Siva1, Tmem229b, Ncbp2, Zbtb40, Tmem209, Sec61a1, Exosc10, Ina, Ppp2r5c, Zgpat, H3c3, Grk5, BC017643, Pan2, C130040N14Rik, Agps, Msantd4, Gmps, Wbp11, Slco5a1, Zcchc7, Sass6, Rmnd5a,
Parp3, Clpp, Rpp14, Vdac2, Sec22c, Rplp1, Rgs14, Rpusd1, Mcm5, Ambra1, Ufc1, Pgm3, T2, Fastk, Smad7, Pigf, Ddx21, Arxes2, Ift20, Aqp5, Bloc1s1, LENG4, Eno1, Hemk2, Src,
Jagn1, Uhrf1, Parn, Telo2, Xrn1, Sphk2, Pigw, Amd1, Xrn2, Dapl1, Tob2, Rps14, F11r, Atad3a, Rpain, Ywhag, Actr6, Zfp418, Atl3, Rpl12, Mdh1b, Tfap2e, Ampd2, Relch, Ankzf1,
Snu13, Tbc1d7, Anapc15, Wdr38, Ctdspl2, Dnase1l1, Ccnt1, Shox2, Gnas, Snrpd2, Pak6, Lsm10, Oser1, Iars1, Rexo4, Rpl4, Tedc1, Vcpkmt, Zbtb37, Lnpk, Nek2, Tbx20, Csnk1a1, Hoxd9, Dusp12,
Ptbp1, Slc25a23, Vamp3, Zfp472, Mageb3, Bcl2l13, Pola1, Ddx59, Pdia4, Pros1, Nmral1, Lefty1, Dpysl2, Dnajc27, Dusp18, Fdft1, Pcdhgb5, Terf1, Trappc6b, Kin, Atp5f1c, Ptch2, Cryz, Tdh, BC031441,
Ppme1, Rps6ka2, Pcgf2, Ints5, Nipa2, Eif1a, LOC626391, Rps28, Dus2, Mrps28, Msh4, LOC433801, Trmt112, Incenp, AI413782, Apoc1, Acsbg2, Sumf1, H3c14, Ttc21a, Lman2, Tcaim, Rccd1, Mbd3, Cdca3,
Taf15, Ppil4, Zfp692, Prkdc, Cdkn2d, Cop1, Tepsin, Hspa9, Nudt19, Farsa, Carf, Bclaf1, Tyw3, Tssk6, Psmg2, Tle6, Cdc42ep3, Lbr, Zwilch, Zfp36l2, Uspl1, Drg2, Uqcr11, Elof1, Bloc1s6,
Cct7, Ddx28, BC011426, Exoc8, Elp2, Zfp740, A130010J15Rik, Ptrh1, Lrp8, Bag4, Tmco1, Hspe1, Trnt1, Slc46a2, Rpl10, Pcdhb4, Snrpe, Supv3l1, Nbn, Mapk1, Rplp2, Rnase2b, Agap1, Jpt2, Snx5,
Pms2, Mars1, Pcnt, Thoc6, Sack1e, Atg14, Timm50, Tssk5, Utp4, Kmt2b, Ptma, Xpnpep3, Sntb2, Dcaf11, Rbfa, Stt3a, Bivm, Nol12, Rragc, Prpf6, 0610025P10RIK, 2810408M09RIK, LOC626854, Cd2bp2, Hcfc1r1,
Txndc17, Dennd1b, Nif3l1, Rps7, Ska2, Akr1b1, Ptpa, Babam2, Ptges2, Acat2, Glyr1, Napg, Bnip1, Leap2, Taf7l2, Mtus1, Zc3h10, Rad51b, Pigv, Bub1b, Med25, 2310033P09Rik, Dlst, B3gnt7, Hs2st1,
Nme6, Rnf220, Aurkb, Scamp4, Nradd, Mafb, Morf4l1, Sgsm2, Eif5a, Hnrnph1, Cenpp, Gtf3c4, Plin3, Fkbp4, Rpl22, Selenot, Ddx42, Golim4, Slc12a9, Fancm, Cnr1, Fmr1nb, Ung, Nop56, Mrps30,
Srp9, Tanc1, Ap1s2, Tcea1, Zfyve26, Cdc20, Marveld1, LOC432743, C2cd2l, Dnah14, Trip12, Ndufs3, Hmgn2, Ccnq, Iqcb1, Abcb8, Mat2b, Hdlbp, Klhdc4, Mrpl49, Mos, Mapda, Hspd1, Uba3, Pou2f1,
3110001I22RIK, Htatsf1, Atm, Bysl, Rpl36a, Ndufs6, Cidec, Grwd1, Gars1, BC050210, Oasl2, Lars2, Nip7, Prpf8, Edc4, Tmt1a2, Ptdss1, Gpx7, Gpaa1, Slc52a2, Znf41-ps, Arl15, Adsl, 4933427D14Rik, Parpbp,
Eif3a, Polr1has, Hspa2, Adipor2, Cct3, Rpl9, Yars1, Guf1, Bpnt1, Xrcc4, Vps29, Notum, Rdh5, Rbm39, Cd80, Sulf1, AU020772, Mif4gd, Aco2, Gmpr2, Mnat1, Phb2, Rttn, Hsd17b12, Spmap1,
Gtf2a1, Trappc4, Akap8, Sf3a2, Gpatch2, Cog4, Mrps12, Rsrc1, Cdc25a, Mtarc2, Arl2, Nifk, Foxa1, Hemk1, Elk4, Mpdu1, Cript, Leng9, Ddx5, Six2, Nek6, Tfap2c, Ost4, Pspc1, Slc26a11,
Ube2c, Snrpa1, Ghitm, Slc39a6, Mrpl52, BC048355, Rdh10, Apobec3, Rpl41, Gba1, Pwp1, Rplp0, Meaf6, Slc7a6os, Knop1, Cdca5, Bag6, Jmjd6, Prr11, BC025462, Rpl27a, Rbm48, Slirp, Zfpl1, Fkbp11,
Mybbp1a, Mrpl13, Coa6, Rprd1b, Eprs1, Tomm20, Znhit3, P3h1, Rmi1, Cnot4, Tmem201, Bhlhe41, Rps10, Ing2, Phf10, Npm1, Prpf40a, Aldoa, Cirsr, Srd5a1, Mlx, Ccdc34, Arl3, Rnf41, BC068281,
Fkbp1b, Ranbp17, Dele1, Zfp119a, Abhd11, Uba52, Sptbn1, Zfp27, Impact, Ermardl2, Cit, Mus81, Cdc42bpb, Copa, Plk4, Pcdhgb7, Pltp, Abraxas1, H2ac4, Tmem126a, Otop2, Naa50, Poc5, Etfb, Rrp15,
Usp21, Dph1, Clns1a, Tmem143, Wdr86, Mthfsd, Nop16, Gla, Spmip6, Kdm5b, Mtg1, Glt8d1, Tubb2b, Ss18, LOC432939, Lnpep, Gemin6, AL033314, Ddx11, Acer1, Mmaa, Rhbdd3, Hnrnpa1, Cox7c, Sgo1,
Bub3, Kifc1, Ndufa13, S100pbp, Zbtb2, Ogt, Dse, Cpsf1, Ino80c, Taf12, Mrps18b, Trip13, Rnd2, Cers6, Nqo1, Tardbp, Timm22, Rcc1, Ncln, Cdk11b, Wdr6, Ipo7, BC031781, Ubap2, Ska3,
Mrpl46, 4921536K21Rik, Tmprss2, Gpr12, Prmt1, Map3k1, Rpl27, Chtf8, AA408296, Stx5a, Ssmem1, Tcte2, Opa1, Sfswap, H3c1, H3c2, Pbk, Rnf216, Kif20a, Sdcbp2, Cfl1, Psrc1, Fam3c, Tceanc, Surf2,
Ahsa1, Seh1l, Rpap1, Zbtb46, Eef1a1, Ubfd1, Gdf3, H2ac19, Gmfb, Peak1, Tut1, Utp23, Necap2, Pnpla2, Gtpbp4, Ca9, 6430571L13Rik, Nsun2, Zfp41, Chek1, Zfp62, Psmd2, Hlx, Zfp451, Mcrip2,
Mettl13, Snrpb, Urm1, Kpna6, Arv1, Asb6, Carmil2, Spata31d1a, Zfp747l1, Yju2, 9530056K15Rik, Tmem186, Rps19, Riok2, Mettl26, Topors, Dhx9, Cacnb1, Gstcd, Ears2, Psat1, Sugp1, Raf1, Slc3a2, Vps16,
Sfxn2, Tars1, Rps23, Slc38a2, Hdhd2, Tfb1m, Usp44, Tsr1, Snrpa, Ppid, Dbf4, Trim8, Ftsj3, Spout1, BC062115, Pex1, Apbb3, Cdk10, Gar1, Nceh1, Chtf18, Trdmt1, Ankrd10, LOC432870, AU022252,
Rpl6, Gatc, Nmd3, Uevld, Lamtor3, Trp53, Snapc5, Smc4, Nol6, Sncg, Dnajc9, Thap12, Dpagt1, Atp5f1b, Gabpb2, Ddx17, Rpl28, Actl6a, Snrnp35, Reep6, Parp11, Prdx5, Pde12, Zfp28, Mettl23,
Plekhj1, Iars2, Srsf3, Ubqln4, Rnmt, Apex1, Elovl5, Zc3hav1l, Supt4b, Rwdd2a, Bud13, Gnb5, Rfc1, Lrrc40, BC049715, Dnajc5, Ppp1r14a, Psme3, Tfap4, Hnrnpdl, Adhfe1, Nfyc, Ncoa4, Rpl23a, Parp2,
Proser2, Coasy, Luc7l, Ppp1r10, Aasdhppt, Cdk5rap3, Acyp2, Tmx2, Coxfa4, Arrdc1, Castor1, Slc25a40, Sesn2, Nudcd3, Trim27, Pgls, Tvp23b, Kcnj14, Rtn4rl1, Tcof1, Eif2d, Mtbp, Maf1, P2rx6, Hdgf,
Mcee, Apobec1, Zdhhc5, Cdc123, Phb1, Rab3a, Nrm, Pced1a, Arfgap2, Dynlt4, Arl13b, Ranbp1, EG545391, Zkscan1, Eva1b, Jmjd4, BC003993, Nup88, Ap5b1, AA415398, Mcm7, Vmp1, Arl6ip5, Bscl2, Rnps1,
Mmp14, Ydjc, Ncstn, Dync2i2, Ccnf, Psmg3, Gjc1, Tmem185b, Zfp189, Rps3, Ints6, Cant1, 1810009A15Rik, Snap47, Hells, BC068171, Cox8a, 40976, Ptges3, Gtpbp3, Cpe, Noc3l, Kif11, Spryd4, Ammecr1l,
Zbed3, Csnk2a1, Krabd3, Cyc1, Sncaip, Laptm4a, Rps3a1, Nars2, Nek8, Irs1, Ndufaf7, Slc25a10, Rabggtb, Trmt10a, Rnaseh2b, Ing5, Mrpl17, Ddx19b, P4hb, Nop58, Spink8, Atp5f1e, Pomt1, Zfp688, Arxes1,
Sf3b3, 6430706D22Rik, Spaca7b, Aen, Dtd2, Gtf3c5, Lamb2, Rbbp5, Rars2, Rreb1, H2ac18, Arl6ip6, Ppp4r3b, Ppp4r3a, Bfar, Nup37, Lrif1, Il17a, Hyou1, Fbxl6, Rpl30, Rpf2, Selenos, Blzf1, Mospd3,
BC002059, Sgsh, 41154, Rnf4, BC025920, Esco2, Spata17, Rps24, Hspa14, Scyl1, Def8, Tnfaip1, Dbil5, Cope, Utp15, Bcdin3d, Ccng1, Emilin1, Zmym6, Atg2a, Diaph3, Supt4a, Anp32b, Slc66a3, Slx4ip,
Ube2l3, Cbr4, Tex36, Rrm2, Cd46, Wasl, Ccdc85a, Surf1, Sdhd, Rsl1d1, Ipmk, Smg9, Eif1ad, Rimbp3, Cox20, Hnrnpa2b1, Tyw5, Ppp1cb, Med9, Mutyh, Dph6, Atp6ap2, Ifnar2, Tmem138, Kmt5b,
Nabp1, Golt1b, Psmc5, Adh5, Actr8, Traf4, Znhit2, Lhx9, Chac1, Atp8a1, Kctd19, Polr2m, Rnf168, MGC117846, Cnih4, Banf1, Ubqln1, Spib, 2610028H24Rik, Cfap96, Sp2, Slc35a4, Rangrf, Timm9, Abr,
Vat1, Pcsk4, Wac, Tsc22d1, H2ac8, Sars2, Sod1, Vldlr, Zfp148, Mis12, Klhl28, Knstrn, Pcdhga10, Cct4, Itgb6, Psmb3, Atp5mg, Cdkn2aip, Tmem223, Ldha, Gpa33, Prpf19, Zswim9, Usp16, Zfp322a,
Nat10, Trmt11, Gpt, Manf, Lrrtm1, Sf3a1, Polr2h, Ccdc25, B3galt4, Capn10, Rtraf, Tmem97, Tnn, Cdnf, Kdm8, Dnajb4, Rnf113a1, Uqcrq, Ppil2, Trp53rkb, Fkbp3, Aimp2, Snrpg, Ube3d, Btbd9,
Man1b1, Tmed1, Ogdh, Nme7, Ppp1r11, Tkfc, Pla2g6, Ccnc, Rlbp1, Dbt, Timm23, Qpctl, Slc16a1, Alkbh2, Trim2, A430057M04Rik, Tarbp2, Ss18l2, Angptl4, Atf7, Stc2, Zmpste24, Rps18, Rps12, Capza1,
Yy1, Arl5b, Prkab1, Luc7l3, Usp5, Eif3e, Stub1, Yae1d1, Enoph1, Nudt13, Gga2, Toe1, Fahd2a, Pign, Zmynd12, Hmg20a, Pnn, Tmem63a, Vma22, Pop7, Adpgk, Ints7, Ppil3, Skida1, Mrps9,
Gfm1, Isy1, Commd2, Mtx2, Hmga1, Kif4, Ubox5, Ppia, Dtymk, Lrwd1, Osmr, Armc1, Snx2, Nvl, Dph7, Rps8, Vps52, Cops5, Rps27l, Eef1b2, Mfsd11, Ocel1, Pclaf, Tmt1a, Fchsd2,
Oxnad1, Tuba1b, Slc35f2, Rps25, Cbx5, H1f1, Slc6a9, Pfkl, Rps15, Cenpo, Sirt6, Fundc1, Hgh1, Bcam, Canx, Rpp38, Pcbp1, Rbck1, 3300002I08Rik, Pole3, Dcps, Fbxo36, Plod3, Rpl14, AL022779,
Tomm7, Atg9b, Safb2, Psmd7, Ctc1, Rfc4, H2bc8, Pla2r1, Rabepk, Ado, Pold1, Blm, Ankrd13c, Tdrd12, Muc1, Yipf2, BC003324, Hnrnph2, Capns1, Rrp1b, Cldn6, Tbpl1, Nop2, Alkbh4, Tmem33,
Tyw1, Slc7a1, Rps6, Gnl3, Ogfod1, Arrdc5, Wars2, 4933430I17Rik, Ptrh2, Tbrg4, Senp3, Dbndd2, Mphosph10, Rpl3, Zbtb44, Fnbp4, Cidea, Invs, Rpl18a, Mga, Hnrnpm, Rabif, Slc25a39, Dhx16, Cdk4,
Nt5c3, Ube2i, H4c1, Wdr12, Trp53inp2, Atp6v1f, N4bp3, Prelid3b, Atp23, Map7, 1700123O20Rik, Rps26, Zbtb11os1, Dmap1, Mau2, Cbx7, Ebna1bp2, Cetn3, Nutm1, Ngrn, Pef1, Phf5a, Tsen2, Cebpz, Gtpbp10,
Cimap1a, Gcm2, Rpl35a, Ebi3, Ttc41, Tsr2, Cyb5d1, Phaf1, Eno3, DBPHT1, Mettl1, OTTMUSG00000010673, Nsun6, Slbp, Rita1, Sfxn4, Mrpl10, Sfrp4, Lrrn4cl, Rpl29, Med31, Hspbap1, Rps17, Brd8, Cops6,
Cacybp, Efcab11, Smad6, Sos1, Olig1, Ufsp2, Vamp4, Tial1, Slc12a6, Upk2, Eef1e1, Dennd2c, Stk38, Mrps11, Poglut2, BB114266, Smarca5, Mrm1, Trmt44, Myh11, Ccni, Pdcd5, Ncam1, Mrpl50, Tmem129,
Vax1, Dpp7, Or4a15, Timm21, Sumo1, D830050J10Rik, Derl2, H2bc3, Dapk3, Zbtb32, Coa4, Dars2, Rad9b, Ubac2, Adprh, Sh3bp4, Cstf1, Rpl7, Mterf3, Commd8, Gtf3c6, Chchd2l2, AU014645, Cdk20, Rpl7a,
Rpl15, Zfp64, Junb, Pias3, Trmt2a, Mkks, Ccdc157, Suz12, Tubgcp3, Tprn, AI597479, Psmb1, Wee1, Cenpl, Sart1, Tmem203, Bbs5, Pdia5, Trmo, Nudt21, Prdx1, Cdip1, Arhgdig, Kpna2, Tmem179b,
Ckap2l, Acap1, Nop53, Tma16, Tomm70a, Ddx49, Ndufaf4, Per1, Pias4, Zcchc3, Mcph1, Fem1al, Rps11, Sinhcaf, Foxj3, Ndufa6, Ppan, Polr1h, Narf, Aaas, Zfp143, Ankrd37, Btk, Mblac2, Gemin4,
BC037393, Oxa1l, Chtop, Cbx3, Fancl, Ranbp2, Bop1, C230096C10RIK, Higd2a, Gpr137b, ADSS, Ewsr1, Rasgef1b, Hspbp1, Atat1, Wrap53, Cdc45, H2ac1, Ccdc163, St13, Atp6v1a, Edc3, Dld, Erp44, Hoxd10,
Rpl5, Rhov, Cdca7l, Comtd1, Supt20, AI450540, Kbtbd4, Alad, Stk40, Slc49a4, Ppm1a, Rbm17, Mydgf, Hook2, Fam177a, C79407, Magea4, D17H6S56E-5, Guk1, Pfdn6, Cimap1d, Elp1, Zmat3, Rab34, Osgep,
Xrcc2, Rps9, Imp4, Hsf1, Rps4l, AW822216, Dennd2a, H2ac7, Lsm2, BC057893, Emg1, Gnat2, Psmd8, Polrmt, Pcdhgb6, Eif3b, AA408556, Plcb3, Cyb5r1, Ankrd40, Pkd1l3, Tekt1, Exosc1, Hsp90b1, Cops7a,
Anp32e, Naa38, Paics, Hnrnpr, Nfe2l1, Fastkd2, B9d1, Btbd19, A230056P14Rik, Etfdh, Tdp1, Pmf1, Ppp2r5b, BC042698, Cdk7, Rap2b, Nsun3, Acadm, Psmb4, Mrpl12, Cox6a1, Txnl4a, Cox5a, Zfp180, Nop10,
Cep95, Pcdhga8, Pick1, BC021438, Serbp1, Ppp1r7, Nucleolin, Apon, Serf1, Cdc7, Ndrg4, Mkln1, Asb15, Rsbn1
